Organism: Homo sapiens
Source: DGIdb

Targets (4):
- PIK3CB (phosphatidylinositol-4,5-bisphosphate 3-kinase catalytic subunit beta): inhibitor; GuideToPharmacology
- PIK3CA (phosphatidylinositol-4,5-bisphosphate 3-kinase catalytic subunit alpha): inhibitor; GuideToPharmacology
- PIK3CG (phosphatidylinositol-4,5-bisphosphate 3-kinase catalytic subunit gamma): inhibitor; GuideToPharmacology
- PIK3CD (phosphatidylinositol-4,5-bisphosphate 3-kinase catalytic subunit delta): inhibitor; GuideToPharmacology

Compound: TG-100-115
